Organism: Homo sapiens
Source: miEAA, GO Annotations indirect mature

microRNAs (3):
hsa-miR-142-3p, hsa-miR-196b-5p, hsa-miR-7-5p

microRNA set: positive regulation of interleukin-6-mediated signaling pathway (GO:0070105)
